Organism: Homo sapiens
Source: DisGeNET, all sources
Class: Disease or Syndrome

Score 0.1 to 0.3 (1):
- IL6 (interleukin 6)

Score below 0.1, mostly text-mined (8):
- ALB (albumin)
- IL1B (interleukin 1 beta)
- LCN2 (lipocalin 2)
- MYD88 (MYD88 innate immune signal transduction adaptor)
- NHS (NHS actin remodeling regulator)
- ST11 (suppression of tumorigenicity 11 (pancreas))
- TRIM69 (tripartite motif containing 69)
- TICAM1 (TIR domain containing adaptor molecule 1)

Disease: Klebsiella Infections
UMLS: C0022729
